GO term: inositol hexakisphosphate kinase activity
Species: Candida parapsilosis CDC317
Database: Gene Ontology annotations
Description: Catalysis of the reaction: ATP + 1D-myo-inositol hexakisphosphate = ADP + diphospho-1D-myo-inositol-pentakisphosphate. The isomeric configuration of diphospho-1D-myo-inositol-pentakisphosphate (PP-IP5) is unknown.
Identifier: GO:0000828
Synonyms: IP6 kinase
Parent terms: is a phosphotransferase activity, phosphate group as acceptor; is a inositol phosphate kinase activity
Aspect: molecular function
Evidence codes: IEA electronic annotation

Genes annotated directly (1):
- AFL1 (inositol polyphosphate kinase): enables, IEA
